Organism: Saccharomyces cerevisiae S288C
Source: Alliance of Genome Resources disease annotations
Evidence codes: ISS sequence or structural similarity

Associated genes (1):
- CSL4 (exosome non-catalytic core subunit CSL4): implicated, ISS based on EXOSC1 (Hsa) PMID:37024942

Disease: scleral disease
An eye disease that affects the sclera, which is the white fibrous outer layer of the eyeball.
Identifier: DOID:11343
Synonyms: sclera disease; sclera diseases; scleral diseases
Parent terms: is a eye disease
